response to salt stress
Rattus norvegicus, Gene Ontology annotations

Any process that results in a change in state or activity of a cell or an organism (in terms of movement, secretion, enzyme production, gene expression, etc.) as a result of a stimulus indicating an increase or decrease in the concentration of salt (particularly but not exclusively sodium and chloride ions) in the environment.

Identifier: GO:0009651
Synonyms: response to ionic osmotic stress; salinity response
Parent terms: is a response to osmotic stress
Child terms with annotated genes: hyperosmotic salinity response (23); hypotonic salinity response (4); response to cation stress (2); cellular response to salt stress (29)
Aspect: biological process
Evidence codes: IEA electronic annotation; IEP expression pattern; ISO sequence orthology

Genes annotated directly (18):
- Agtr1a (angiotensin II receptor, type 1a): involved in, IEP PMID:9095078
- Agtr1b (angiotensin II receptor, type 1b): involved in, IEP PMID:12023680
- Aqp2 (aquaporin 2): involved in, IEP PMID:12176047
- Avp (arginine vasopressin): involved in, IEP PMID:21849630
- Ccl5 (C-C motif chemokine ligand 5): involved in, IEP PMID:20232302
- Cdkn2a (cyclin-dependent kinase inhibitor 2A): involved in, IEP PMID:19826180
- Cyp11a1 (cytochrome P450, family 11, subfamily a, polypeptide 1): involved in, IEP PMID:7678819
- Cyp11b2 (cytochrome P450, family 11, subfamily b, polypeptide 2): involved in, IEP PMID:19118098
- Epo (erythropoietin): involved in, IEP PMID:16815869
- Hif1a (hypoxia inducible factor 1 subunit alpha): involved in, IEP PMID:20232302
- Hsp90aa1 (heat shock protein 90 alpha family class A member 1): involved in, IEP PMID:15497505; IEA
- Hsp90ab1 (heat shock protein 90 alpha family class B member 1): involved in, IEP PMID:15497505; IEA
- Mknk1 (MAPK interacting serine/threonine kinase 1): involved in, ISO
- Pappa2 (pappalysin 2): involved in, IEP PMID:26534937
- Scnn1a (sodium channel epithelial 1 subunit alpha): involved in, IEP PMID:17485228; IEP PMID:18024548
- Scnn1b (sodium channel epithelial 1 subunit beta): involved in, IEP PMID:17485228; IEP PMID:18024548
- Scnn1g (sodium channel epithelial 1 subunit gamma): involved in, IEP PMID:17485228; IEP PMID:18024548
- Th (tyrosine hydroxylase): involved in, IEP PMID:21113619

Genes annotated directly: acts upstream of or within, ISO (6):
Agt, Anxa7, Bax, Bdkrb2, Nedd4l, Tp53

Further genes annotated to more specific terms (29):
- Mir29b-3 (microRNA mir-29b-3)
- Pck1 (phosphoenolpyruvate carboxykinase 1)
- Mir100 (microRNA 100)
- Mir7b (microRNA 7b)
- Xrcc5 (X-ray repair cross complementing 5)
- Mir9-3 (microRNA 9-3)
- Trpv4 (transient receptor potential cation channel, subfamily V, member 4)
- Slc12a1 (solute carrier family 12 member 1)
- Mir99a (microRNA 99a)
- Mir204 (microRNA 204)
- Ptk2b (protein tyrosine kinase 2 beta)
- Capn3 (calpain 3)
- Slc12a6 (solute carrier family 12, member 6)
- Slco1b2 (solute carrier organic anion transporter family member 1B2)
- Mir9-2 (microRNA 9-2)
- Aqp1 (aquaporin 1)
- Abcb1a (ATP binding cassette subfamily B member 1A)
- Akt1 (AKT serine/threonine kinase 1)
- Mir137 (microRNA 137)
- Mir29b1 (microRNA 29b-1)
- Mir9-1 (microRNA 9-1)
- Fxyd2 (FXYD domain-containing ion transport regulator 2)
- Fbp1 (fructose-bisphosphatase 1)
- Mir30b (microRNA 30b)
- Zfp36l1 (zinc finger protein 36, C3H type-like 1)
- Xrcc6 (X-ray repair cross complementing 6)
- Akr1b1 (aldo-keto reductase family 1 member B1)
- Mir451a (microRNA 451a)
- Mir29b2 (microRNA 29b-2)
